# GO0051597 response to methylmercury

Organism: Homo sapiens
Source: miEAA, miRWalk GO mature

microRNAs (34):
- hsa-miR-1-3p
- hsa-miR-103a-3p
- hsa-miR-107
- hsa-miR-10a-5p
- hsa-miR-122-5p
- hsa-miR-124-3p
- hsa-miR-125b-5p
- hsa-miR-1301-3p
- hsa-miR-146b-5p
- hsa-miR-151a-3p
- hsa-miR-15a-5p
- hsa-miR-15b-5p
- hsa-miR-16-5p
- hsa-miR-185-5p
- hsa-miR-192-5p
- hsa-miR-195-5p
- hsa-miR-215-5p
- hsa-miR-224-5p
- hsa-miR-25-3p
- hsa-miR-26a-5p
- hsa-miR-26b-5p
- hsa-miR-30a-5p
- hsa-miR-30c-5p
- hsa-miR-342-5p
- hsa-miR-361-5p
- hsa-miR-375-3p
- hsa-miR-424-5p
- hsa-miR-449c-5p
- hsa-miR-503-5p
- hsa-miR-7-5p
- hsa-miR-92a-3p
- hsa-miR-937-3p
- hsa-miR-941
- hsa-miR-98-5p
